# G1/S transition of mitotic cell cycle

Organism: Drosophila melanogaster
Source: Gene Ontology annotations
Aspect: biological process
Evidence codes: IBA biological aspect of ancestor; IDA direct assay; IEA electronic annotation; IGI genetic interaction; IMP mutant phenotype; ISS sequence or structural similarity; TAS traceable author statement

The mitotic cell cycle transition by which a cell in G1 commits to S phase. The process begins with the build up of G1 cyclin-dependent kinase (G1 CDK), resulting in the activation of transcription of G1 cyclins. The process ends with the positive feedback of the G1 cyclins on the G1 CDK which commits the cell to S phase, in which DNA replication is initiated.

Genes annotated directly (11):
- E2f2 (E2F transcription factor 2): involved in, TAS PMID:14616073
- Rheb (Ras homolog enriched in brain): involved in, IMP PMID:12893813
- Cdk8 (Cyclin-dependent kinase 8): involved in, IMP PMID:8730095; IBA
- CycA (Cyclin A): involved in, IMP PMID:28829944; IBA
- Skp2 (S-phase kinase-associated protein 2): involved in, IEA
- Cdk1 (Cyclin-dependent kinase 1): involved in, IGI with SGD:S000000364 PMID:2120045
- Rca1 (Regulator of cyclin A1): involved in, IMP PMID:17099689; IBA
- E2f1 (E2F transcription factor 1): involved in, TAS PMID:14616073
- PpV (Protein phosphatase V): involved in, IGI with SGD:S000002205 PMID:8223492; IBA
- Cdk2 (Cyclin-dependent kinase 2): involved in, ISS PMID:2120045
- CycE (Cyclin E): involved in, IMP PMID:17055987; IDA PMID:8187637; IBA

Genes annotated directly: involved in, IBA (6):
CycB, CycB3, CycD, CycG, CycJ, wts

Identifier: GO:0000082
Parent terms: is a mitotic cell cycle phase transition; is a cell cycle G1/S phase transition
